EGFR (Homo sapiens): relations recorded in MSigDB transcription factor motif sets

EGFR has its expression controlled by ATF3; CEBPA; CEBPD; HLF; NKX2-1; PAX2; TP53 [PMID 8887630, 17982676]; ZHX2.